Organism: Rattus norvegicus
Source: Alliance of Genome Resources disease annotations
Evidence codes: IEA electronic annotation

Associated genes (1):
- Gba2 (glucosylceramidase beta 2): implicated via orthology, IEA based on GBA2 (Hsa)

Disease: hereditary spastic paraplegia 46
A hereditary spastic paraplegia that has material basis in mutation in the GBA2 gene on chromosome 9p.
Identifier: DOID:0110798
Synonyms: autosomal recessive spastic paraplegia 46; autosomal recessive spastic paraplegia type 46; GBA2-RELATED CONDITION; SPG46
Parent terms: is a autosomal recessive disease; is a hereditary spastic paraplegia
